Disease: angiosarcoma
Species: Rattus norvegicus
Database: Alliance of Genome Resources disease annotations
Description: A vascular cancer that derives from the cells that line the walls of blood vessels or lymphatic vessels.
Identifier: DOID:0001816
Synonyms: angiosarcomas; hemangiosarcoma; hemangiosarcomas
Parent terms: is a sarcoma; is a vascular cancer
Child terms with annotated genes: breast angiosarcoma (3)
Evidence codes: IEA electronic annotation

Associated genes (5):
- Tp53 (tumor protein p53): implicated via orthology, IEA based on tp53 (Dre)
- Kcnn4 (potassium calcium-activated channel subfamily N member 4): implicated via orthology, IEA based on KCNN4 (Hsa) | marker via orthology, IEA based on KCNN4 (Hsa)
- Myc (MYC proto-oncogene, bHLH transcription factor): implicated via orthology, IEA based on MYC (Hsa)
- Ptprb (protein tyrosine phosphatase, receptor type, B): implicated via orthology, IEA based on PTPRB (Hsa)
- Stat3 (signal transducer and activator of transcription 3): implicated via orthology, IEA based on STAT3 (Hsa)

Further genes annotated to more specific terms (2):
Kdr Pik3ca
